Compounds and their targets, DrugCentral
Organism: Bos taurus

retinol: Beta-lactoglobulin (LGB; pKd 7.44; unclassified)
retinol acetate: Beta-lactoglobulin (LGB; pKd 7.44; unclassified)
rivastigmine: Acetylcholinesterase (ACHE; pIC50 6.21; enzyme)
rofecoxib: Prostaglandin G/H synthase 2 (PTGS2; pIC50 6.37; enzyme)
ropinirole: D(2) dopamine receptor (DRD2; pIC50 5.17; gpcr)
rotigotine: D(1A) dopamine receptor (DRD1; pKi 6.3; gpcr)
rotigotine: D(2) dopamine receptor (DRD2; pKi 7.82; gpcr)
rutoside: Serum albumin (ALB; pIC50 4.38; secreted)
salbutamol: Beta-2 adrenergic receptor (ADRB2; pKd 6.28; gpcr)
scopolamine: Muscarinic receptor M1 (Q8WMX0; pKi 9.39; gpcr)
selegiline: Amine oxidase [flavin-containing] A (MAOA; pKi 5.42; enzyme)
selegiline: Amine oxidase [flavin-containing] B (MAOB; pKi 6.01; enzyme)
sertindole: Alpha-1A adrenergic receptor (ADRA1A; pKi 9.43; gpcr)
sildenafil: Cone cGMP-specific 3',5'-cyclic phosphodiesterase subunit alpha' (PDE6C; pIC50 7.48; enzyme)
sildenafil: Phosphodiesterase 1 (PDE1A|PDE1B; pIC50 6.4; enzyme)
sildenafil: Phosphodiesterase 2A (PDE2A; pIC50 4.37; enzyme)
sildenafil: Phosphodiesterase 6 (PDE6G|PDE6A|PDE6C|PDE6H|PDE6B|PDE6D; pIC50 7.7; enzyme)
sildenafil: Rod cGMP-specific 3',5'-cyclic phosphodiesterase subunit alpha (PDE6A; pIC50 6.85; enzyme)
sildenafil: Uncharacterized protein (PDE3B; pIC50 5.04; enzyme)
sildenafil: cGMP-specific 3',5'-cyclic phosphodiesterase (PDE5A; pIC50 8.22; enzyme)
sotalol: Beta-2 adrenergic receptor (ADRB2; pKd 6.24; gpcr)
spiperone: Alpha-1A adrenergic receptor (ADRA1A; pKi 7.87; gpcr)
spironolactone: Progesterone receptor (PGR; pKi 6.663; transcription factor)
stanozolol: Progesterone receptor (PGR; pKi 6.316; transcription factor)
sulfacetamide: Dihydrofolate reductase (DHFR; pIC50 4.66; enzyme)
sulfanilamide: Carbonic anhydrase 2 (CA2; pKi 6.07; enzyme)
sulfanilamide: Carbonic anhydrase 4 (CA4; pKi 5.52; enzyme)
sumatriptan: 5-hydroxytryptamine 1D receptor (5htr1d; pIC50 7.23; unclassified)
tacrine: Acetylcholinesterase (ACHE; pKi 7.4; enzyme)
tadalafil: Phosphodiesterase 6 (PDE6G|PDE6A|PDE6C|PDE6H|PDE6B|PDE6D; pIC50 5.29; enzyme)
tadalafil: Rod cGMP-specific 3',5'-cyclic phosphodiesterase subunit alpha (PDE6A; pIC50 5.52; enzyme)
tadalafil: cGMP-specific 3',5'-cyclic phosphodiesterase (PDE5A; pIC50 8.48; enzyme)
tamoxifen: Progesterone receptor (PGR; pKi 5.587; transcription factor)
tamsulosin: Alpha-1A adrenergic receptor (ADRA1A; pKi 9.9; gpcr)
terazosin: Alpha-1A adrenergic receptor (ADRA1A; pKi 7.59; gpcr)
terbutaline: Beta-2 adrenergic receptor (ADRB2; pKd 5.4; gpcr)
testosterone: Progesterone receptor (PGR; pKi 6.599; transcription factor)
tetrabenazine: Synaptic vesicular amine transporter (SLC18A2; pKi 8.4; transporter)
tetracaine: cGMP-gated cation channel alpha-1 (CNGA1; pKd 5.17; ion channel)
theophylline: Adenosine receptor A1 (ADORA1; pKi 5.42; gpcr)
